# familial atrial fibrillation 15

Organism: Homo sapiens
Source: Rat Genome Database disease ontology annotations
Evidence codes: IAGP association of genotype and phenotype

A familial atrial fibrillation that has material basis in homozygous mutation in the NUP155 gene on chromosome 5p13.2.

Genes annotated directly (1):
- NUP155 (nucleoporin 155): IAGP from ClinVar; IAGP from OMIM; IAGP from ClinVar PMID:25741868; 1 more

Identifier: DOID:0061383
Synonyms: ATFB15; atrial fibrillation 15; NUP155-related condition
Parent terms: is a familial atrial fibrillation; is a autosomal dominant disease
